Organism: Homo sapiens
Source: Harmonizome dataset DISEASES Text-mining Gene-Disease Association Evidence Scores
Set type: disease
Association: gene-disease associations from automated text-mining of biomedical literature
Measurement: association by text-mining

Genes (24):
- S100A14 (S100 calcium binding protein A14)
- CPS1 (carbamoyl-phosphate synthase 1)
- MUC6 (mucin 6, oligomeric mucus/gel-forming (gene/pseudogene))
- MUC5B (mucin 5B, oligomeric mucus/gel-forming)
- CDX2 (caudal type homeobox 2)
- MUC2 (mucin 2, oligomeric mucus/gel-forming)
- MSH6 (mutS homolog 6)
- KRT20 (keratin 20)
- MUC1 (mucin 1, cell surface associated)
- S100A4 (S100 calcium binding protein A4)
- KRT7 (keratin 7)
- MSH2 (mutS homolog 2)
- MLH1 (mutL homolog 1)
- NOTCH3 (notch receptor 3)
- CTNNB1 (catenin beta 1)
- NOTCH4 (notch receptor 4)
- SMAD4 (SMAD family member 4)
- ODC1 (ornithine decarboxylase 1)
- TP53 (tumor protein p53)
- NRAS (NRAS proto-oncogene, GTPase)
- ZNF135 (zinc finger protein 135)
- KRAS (KRas proto-oncogene, GTPase)
- HRAS (HRas proto-oncogene, GTPase)
- CDH1 (cadherin 1)

Gene list: small intestine adenocarcinoma
A small intestine carcinoma that derives_from epithelial cells of glandular origin. (Human Disease Ontology, DOID_4906)
